Disease: portal vein thrombosis
Species: Homo sapiens
Database: Alliance of Genome Resources disease annotations
Description: A hepatic vascular disease that is characterized by a blood clot that forms within the hepatic portal vein.
Identifier: DOID:11695
Parent terms: is a hepatic vascular disease; is a Venous Thrombosis
Evidence codes: IAGP association of genotype and phenotype; IEP expression pattern

Associated genes (4):
- F2 (coagulation factor II, thrombin): marker, IEP PMID:28465646
- IGF1R (insulin like growth factor 1 receptor): implicated, IAGP PMID:24758241
- MTHFR (methylenetetrahydrofolate reductase): implicated, IAGP PMID:27221722; IAGP PMID:25987440
- SERPINE1 (serpin family E member 1): implicated, IAGP PMID:25987440
